Organism: Homo sapiens
Source: Harmonizome dataset GeneSigDB Published Gene Signatures
Set type: PubMedID
Association: gene-PubMedID associations by PubMedID of publication reporting gene signature
Measurement: association by data aggregation

Genes (48):
CEP57, MYRF, SLC35A1, RFX7, OR12D2, C3, SAT1, ARHGDIB, GOLM1, DUSP4, CNKSR1, UCKL1, ORC3, CCNE2, CD44, PARP4, NCAPG2, CLN8, CAPN2, METTL25B, H4C8, BICD1, FEN1, GABRQ, YIF1A,
SMC4, PLK1, FKBP2, ATAD2, IL18, MAG, ANAPC15, COL2A1, TACC2, GFOD2, TNFSF13, CENPU, BCL2L14, RPS4X, PPP1CC, ABLIM1, ZCCHC8, GTSE1, ZFP36L2, EEF1A2, ACOT11, PSMC2, SUPT16H

Gene list: 18778486-TableS4
Study: PMID:18778486
Link: http://genesigdb.org/genesigdb/signaturedetail.jsp?signatureId=18778486-TableS4
